Organism: Mus musculus
Source: miEAA, miRBase Family precursor

microRNAs (12):
mmu-let-7f-2, mmu-let-7f-1, mmu-let-7c-1, mmu-let-7a-2, mmu-mir-98, mmu-let-7b, mmu-let-7d, mmu-let-7g, mmu-let-7e, mmu-let-7a-1, mmu-let-7i, mmu-let-7c-2

microRNA set: let-7
